PMC7902034 F3
Homo sapiens, Enrichr library PFOCR Pathways 2023

Study: PMC7902034
Set type: genes read from a pathway figure of a published paper
Resource: https://pfocr.wikipathways.org/

Genes (20):
- AIM2 (absent in melanoma 2)
- MNDAL
- IFI16 (interferon gamma inducible protein 16)
- CGAS (cyclic GMP-AMP synthase)
- GSDMD (gasdermin D)
- IFI203-PS
- IFI205
- IFI214
- IFI211
- TBK1 (TANK binding kinase 1)
- IFI209
- SLC19A1 (solute carrier family 19 member 1)
- IFI206
- STIM1 (stromal interaction molecule 1)
- IFI204
- IFI207
- IFI203
- IFI213
- IRF3 (interferon regulatory factor 3)
- IFI208
